Transcription factor: TFAP2A (transcription factor AP-2 alpha)
Species: Homo sapiens
Database: ChEA3 tissue library, muscle
Content: genes co-expressed with the factor in samples of this tissue

Co-expressed genes (300):
SLC16A13, GFI1, RHOV, DLX4, ARF1, YDJC, GLA, CARMIL2, RPS2, RP5-862P8.2, ZIC5, ELF4, KLRG2, HOXD13, NKX2-8, CSNK1E, MNX1, GDI1, HDAC1, HMX2, RPSA, EIF2AK1, CKMT1B, NUS1, PEF1,
NMU, FOXG1, RPS4X, PRSS16, TP53, ZIC2, F12, NKX2-1, PUSL1, NKX2-4, MESP2, RAB36, NKX2-2, RBM11, CALCB, SFXN1, DLX2, BARHL2, MEN1, HPRT1, DUSP9, MAP7D2, SOX21, YARS1, GSTM3P1,
CKMT1A, SPDYC, SLC25A1, INTS14, CDC7, SLC35B4, TRPV4, TMEM184B, IRS4, RANGAP1, FANCI, FOXC1, NCAPD3, LPCAT1, CD19, OTX1, RNPEP, TPGS2, EXO1, KDELR1, FOXB1, CAMKV, APEX2, CDK2, RCC2,
FOXD1, CDC25A, EDARADD, RP6-24A23.6, HBQ1, GATA2, SAMD11, UTF1, PYGL, RFC5, LRP11, NKRF, CDC45, SLC25A22, SFTA3, OTUB2, TMEM59L, CRYGD, HMGN1, ANKRD34B, MTHFD1L, SRSF9, RNF26, SLC1A5, PTBP1,
BEND4, TRIM11, RNF138, HTR6, NT5C3B, PRDM13, TGFB1, SCAMP4, RNASEH2A, SIGMAR1, AK8, PKP3, ASNS, DMBX1, HNRNPA1, MAD2L1, PHGDH, PRR14, NUP205, RTN3, PRSS30P, OR1F1, PERP, ZIC3, RPL36A,
FANCA, GANAB, STXBP2, SNRPB, PACC1, SYT3, HMX1, NCAPG2, CDT1, RFC3, RPL4, RHBDL3, ASF1B, MAP7, AGBL5, MZT1, RAVER1, PCK2, RRP1B, RRM2P3, PCNA, LBR, XBP1, RUMY2, SLC7A1,
CDC6, FXYD5, TICRR, RP11-819M15.2, LYPD3, PDX1, SHTN1, NLGN2, TTLL12, ESPL1, MBOAT7, RHOXF1P3, RDM1, RUMY4, PKMYT1, HMGXB4, ZNF503, IMPDH1, KLF16, TIMELESS, SEMA4F, DONSON, SLC25A35, RPL7A, GPRIN1,
SPEF1, SHISA5, AGK, EDEM1, PTGES3, ANKS6, TLCD3A, APRT, FAF2, ISL2, ASNSP1, MIEF1, CNOT6, SERP1, XPO6, ACTG1, SMPD4, GEMIN4, TUBA1B, SMARCD1, RUMY1, FANCG, MIS18A, PRPS2, GPR180,
GMCL1, TUBG1, RGS19, TOX2, MYT1, PPP4C, AP000936.1, AC091654.7, RP11-423H2.1, SACK1G, PSAT1, PRELID1P1, PRAF2, BLM, CCDC74B, TOMM20, SMIM45, ETNK2, NT5DC2, CERS2, CCT4, LARGE2, FOXRED2, MYBL2, MTX1,
PLAC1, CACNG7, RCE1, CASP2, GRK6, KLHL17, SEPTIN8, LDOC1, RNF40, WDR54, JADE3, DTL, RIPK4, HAUS7, UNC119B, SLC35A2, CREB3L2, AC018755.16, TMPRSS6, TMEM214, ALDH18A1, HACD3, MTHFD2, RFT1, DPM2,
DEGS1, VASN, SEPTIN3, TMEM54, PABIR2, EDC3, RECQL4, PARP1, TAGLN2, SEC23B, PRPS1, E2F6P4, RPL39, JPT2, LMF2, C9orf40, LRRC8E, FBXO5, RAD54L, HOXD10, CTD-3214H19.4, REEP4, OVOL2, MTPN, TPBG,
EEF2, AC007919.18, SLC25A10, GPC5, HSPA13, TUBA1C, ALKAL1, PRELID1, RUSC1, RADX, CBS, IP6K1, SLC6A9, CCNO, ALG6, MAGEB2, CDCA5, CUL4B, NAGA, RPL15, TMEM106C, PGLS, CTD-2021A8.3, ZWINT, FANCD2
